microRNA set: regulation of ribonuclease activity (GO:0060700)
Species: Homo sapiens
Database: miEAA, GO Annotations indirect mature

microRNAs (111):
hsa-miR-1-3p, hsa-miR-103a-2-5p, hsa-miR-106a-3p, hsa-miR-1199-5p, hsa-miR-1207-5p, hsa-miR-1224-5p, hsa-miR-1237-3p, hsa-miR-124-3p, hsa-miR-1265, hsa-miR-1267, hsa-miR-1270, hsa-miR-128-3p, hsa-miR-129-5p, hsa-miR-1304-5p, hsa-miR-130b-5p, hsa-miR-132-3p, hsa-miR-143-3p, hsa-miR-146a-5p, hsa-miR-148a-5p, hsa-miR-155-5p, hsa-miR-185-5p, hsa-miR-192-3p, hsa-miR-211-5p, hsa-miR-2114-3p, hsa-miR-2115-3p,
hsa-miR-2116-5p, hsa-miR-216a-3p, hsa-miR-22-5p, hsa-miR-3120-5p, hsa-miR-3128, hsa-miR-3147, hsa-miR-3171, hsa-miR-3182, hsa-miR-3191-5p, hsa-miR-326, hsa-miR-330-5p, hsa-miR-335-5p, hsa-miR-361-5p, hsa-miR-3613-3p, hsa-miR-3614-3p, hsa-miR-3616-5p, hsa-miR-367-5p, hsa-miR-3671, hsa-miR-3680-3p, hsa-miR-3681-3p, hsa-miR-377-3p, hsa-miR-3915, hsa-miR-3928-3p, hsa-miR-4306, hsa-miR-4328,
hsa-miR-4425, hsa-miR-450a-1-3p, hsa-miR-4531, hsa-miR-4635, hsa-miR-4644, hsa-miR-4652-3p, hsa-miR-4666b, hsa-miR-4670-3p, hsa-miR-4677-5p, hsa-miR-4684-3p, hsa-miR-4689, hsa-miR-4708-5p, hsa-miR-4720-5p, hsa-miR-4736, hsa-miR-4743-3p, hsa-miR-4747-5p, hsa-miR-4753-3p, hsa-miR-4763-3p, hsa-miR-4770, hsa-miR-4776-3p, hsa-miR-4799-3p, hsa-miR-5011-3p, hsa-miR-502-5p, hsa-miR-518c-5p, hsa-miR-5192,
hsa-miR-5196-5p, hsa-miR-548ao-5p, hsa-miR-548ax, hsa-miR-5582-3p, hsa-miR-5585-5p, hsa-miR-5588-5p, hsa-miR-5692a, hsa-miR-573, hsa-miR-593-3p, hsa-miR-607, hsa-miR-6076, hsa-miR-6088, hsa-miR-620, hsa-miR-6751-3p, hsa-miR-6764-3p, hsa-miR-6797-3p, hsa-miR-6814-5p, hsa-miR-6817-3p, hsa-miR-6818-3p, hsa-miR-6823-3p, hsa-miR-6824-3p, hsa-miR-6844, hsa-miR-6846-3p, hsa-miR-6858-5p, hsa-miR-6873-3p,
hsa-miR-6888-3p, hsa-miR-6895-3p, hsa-miR-7-5p, hsa-miR-7110-3p, hsa-miR-7150, hsa-miR-7843-3p, hsa-miR-7849-3p, hsa-miR-8055, hsa-miR-8066, hsa-miR-8485, hsa-miR-942-5p
